eye photoreceptor cell fate commitment
Xenopus laevis, Gene Ontology annotations

The process in which the developmental fate of a cell becomes restricted such that it will develop into an eye photoreceptor cell. A photoreceptor cell is a cell that responds to incident electromagnetic radiation. Different classes of photoreceptor have different spectral sensitivities and express different photosensitive pigments.

Identifier: GO:0042706
Parent terms: is a photoreceptor cell fate commitment; part of eye photoreceptor cell differentiation
Aspect: biological process
Evidence codes: IMP mutant phenotype; ISS sequence or structural similarity

Genes annotated directly (2):
- crx.L (cone-rod homeobox L homeolog): acts upstream of or within, IMP PMID:12588845; IMP PMID:16040025; IMP PMID:16903786
- crx.S (cone-rod homeobox S homeolog): acts upstream of or within, ISS
